# epilepsy

Organism: Caenorhabditis elegans
Source: Alliance of Genome Resources disease annotations
Further genes annotated only to more specific terms: 310
Evidence codes: IEA electronic annotation; IMP mutant phenotype

A brain disease that is characterized by the occurrance of at least two unprovoked seizures resulting from a persistent epileptogenic abnormality of the brain that is able to spontaneously generate paroxysmal activity and typically manifested by sudden brief episodes of altered or diminished consciousness, involuntary movements, or convulsions.

Associated genes (277):
- gbb-1: implicated via orthology, IEA based on Gabbr1 (Rno)
- sknr-1: implicated via orthology, IEA based on Nfe2l2 (Rno)
- act-4: marker via orthology, IEA based on Actb (Rno)
- gln-3: implicated via orthology, IEA based on Glul (Rno)
- snt-1: marker via orthology, IEA based on Syt1 (Rno)
- gst-25: marker via orthology, IEA based on Gstp1 (Rno)
- gst-41: marker via orthology, IEA based on Gstp1 (Rno)
- nmgp-1: implicated via orthology, IEA based on Plp1 (Rno)
- F58G6.3: implicated via orthology, IEA based on SLC31A1 (Hsa)
- unc-44: implicated via orthology, IEA based on Ank2 (Dme)
- nac-1: implicated via orthology, IEA based on Indy (Dme)
- alr-1: implicated via orthology, IEA based on arxa (Dre)
- msh-2: marker via orthology, IEA based on Msh2 (Rno)
- vha-12: implicated via orthology, IEA based on Atp6v1b2 (Mmu), Vha55 (Dme)
- bec-1: marker via orthology, IEA based on Becn1 (Rno)
- spc-1: implicated via orthology, IEA based on SPTAN1 (Hsa)
- mrp-2: implicated via orthology, IEA based on Abcc2 (Rno)
- ego-2: implicated via orthology, IEA based on PTPN23 (Hsa)
- F37B12.3: implicated via orthology, IEA based on Tango14 (Dme)
- nhr-8: marker via orthology, IEA based on Nr1i2 (Rno)
- alh-7: implicated via orthology, IEA based on Aldh5a1 (Mmu)
- mbd-2: marker via orthology, IEA based on Mbd2 (Rno), Mbd3 (Rno)
- pgp-12: implicated via orthology, IEA based on ABCB1 (Hsa), Abcb1b (Rno)
- eat-6: implicated via orthology, IEA based on ATP1A3 (Hsa), Atpα (Dme)
- pld-1: marker via orthology, IEA based on Pld1 (Rno), Pld2 (Rno)
- egl-10: marker via orthology, IEA based on Rgs7 (Rno)
- aha-1: implicated via orthology, IEA based on ARNT2 (Hsa)
- unc-38: implicated via orthology, IEA based on Chrna3 (Rno)
- mig-2: implicated, IMP (gm103) PMID:19797046
- egl-19: marker via orthology, IEA based on Cacna1d (Rno)
- otub-2: implicated via orthology, IEA based on OTUD7A (Hsa)
- cwn-1: marker via orthology, IEA based on Wnt2 (Rno)
- mrp-1: implicated via orthology, IEA based on Abcc2 (Rno)
- rnr-1: marker via orthology, IEA based on Rrm1 (Rno)
- cdka-1: implicated, IMP PMID:16996038
- chca-1: implicated via orthology, IEA based on SLC31A1 (Hsa)
- ftt-2: marker via orthology, IEA based on Ywhaz (Rno) | implicated via orthology, IEA based on Ywhab (Rno)
- cyk-1: implicated via orthology, IEA based on DIAPH1 (Hsa)
- egl-15 (Myoblast growth factor receptor egl-15;receptor protein-tyrosine kinase): marker via orthology, IEA based on Fgfr1 (Rno)
- dhps-1: implicated via orthology, IEA based on DHPS (Hsa)
- gln-5: implicated via orthology, IEA based on Glul (Rno)
- egrh-1: marker via orthology, IEA based on Egr1 (Rno)
- vab-23: implicated via orthology, IEA based on zc4h2 (Dre)
- clp-3: marker via orthology, IEA based on Capn1 (Rno)
- vha-1: implicated via orthology, IEA based on VMA3 (Sce)
- glr-1 (Glutamate receptor 1): implicated via orthology, IEA based on GRIA1 (Hsa), GRIK2 (Hsa) | marker via orthology, IEA based on Gria1 (Rno)
- cyn-3: implicated via orthology, IEA based on Ppia (Rno)
- gln-6 (glutamine synthetase): implicated via orthology, IEA based on Glul (Rno)
- gpd-1: marker via orthology, IEA based on Gapdh (Rno)
- ant-1.3: implicated via orthology, IEA based on sesB (Dme)
- vha-6 (V-type proton ATPase 116 kDa subunit a 3): implicated via orthology, IEA based on ATP6V0A1 (Hsa)
- pgp-5: implicated via orthology, IEA based on ABCB1 (Hsa), Abcb1b (Rno)
- par-5: marker via orthology, IEA based on Ywhaz (Rno) | implicated via orthology, IEA based on Ywhab (Rno)
- algn-14: implicated via orthology, IEA based on ALG14 (Hsa)
- DC2.5: implicated via orthology, IEA based on Wwox (Rno)
- K03B8.6: marker via orthology, IEA based on MMP9 (Hsa)
- pgp-9: implicated via orthology, IEA based on ABCB1 (Hsa), Abcb1b (Rno)
- mrp-7: implicated via orthology, IEA based on Abcc2 (Rno)
- nars-1: implicated via orthology, IEA based on NARS1 (Hsa)
- nlr-1: implicated via orthology, IEA based on Cntnap2 (Rno)
- F10D7.5: marker via orthology, IEA based on Neurl1 (Rno)
- gpd-2: marker via orthology, IEA based on Gapdh (Rno)
- lin-22: implicated via orthology, IEA based on Hes1 (Rno)
- clp-6: marker via orthology, IEA based on Capn1 (Rno)
- alg-2: implicated via orthology, IEA based on AGO1 (Hsa)
- pigu-1: implicated via orthology, IEA based on PIGU (Hsa)
- T22F3.12: implicated via orthology, IEA based on Ppia (Rno)
- shq-1: implicated via orthology, IEA based on SHQ1 (Hsa)
- C50F2.5: marker via orthology, IEA based on Ptprz1 (Rno)
- skn-1: implicated via orthology, IEA based on Nfe2l2 (Rno)
- egl-2: implicated via orthology, IEA based on eag (Dme)
- npr-7: implicated via orthology, IEA based on NPY5R (Hsa)
- lnp-1: implicated via orthology, IEA based on LNPK (Hsa)
- sir-2.1: marker via orthology, IEA based on SIRT1 (Hsa), Sirt1 (Rno)
- alh-9: implicated via orthology, IEA based on aldh7a1 (Dre)
- dhc-1: implicated, IMP PMID:16996038
- snf-11: marker via orthology, IEA based on Slc6a1 (Rno)
- hda-3: marker via orthology, IEA based on Hdac2 (Rno)
- K12C11.3: implicated via orthology, IEA based on SLC31A1 (Hsa)
- clp-1: marker via orthology, IEA based on Capn1 (Rno)
- E04F6.15: implicated via orthology, IEA based on Wwox (Rno)
- tph-1: marker via orthology, IEA based on Tph2 (Rno)
- glr-3: implicated via orthology, IEA based on GRIA1 (Hsa) | marker via orthology, IEA based on Gria1 (Rno)
- Y38H6C.8 (C-type lectin domain-containing protein): marker via orthology, IEA based on Reg3b (Rno)
- pgp-1: implicated via orthology, IEA based on ABCB1 (Hsa), Abcb1b (Rno)
- gst-10: marker via orthology, IEA based on Gstp1 (Rno)
- mgl-3: implicated via orthology, IEA based on GRM7 (Hsa), Grm8 (Rno)
- depd-5: implicated via orthology, IEA based on depdc5 (Dre)
- etr-1: implicated via orthology, IEA based on celf2 (Dre)
- eef-1A.2: implicated via orthology, IEA based on TEF2 (Sce), eef1a2 (Dre)
- cdk-5: implicated, IMP PMID:16996038
- pkg-2: implicated via orthology, IEA based on for (Dme)
- pgp-4: implicated via orthology, IEA based on ABCB1 (Hsa), Abcb1b (Rno)
- gst-1: marker via orthology, IEA based on Gstp1 (Rno)
- ant-1.2 (ADP/ATP translocase): implicated via orthology, IEA based on sesB (Dme)
- shk-1: implicated via orthology, IEA based on Kcna1 (Mmu), Sh (Dme)
- ace-2: implicated via orthology, IEA based on BCHE (Hsa)
- nhr-6: marker via orthology, IEA based on Nr4a2 (Rno)
- nac-2: implicated via orthology, IEA based on Indy (Dme)
- got-2.1: marker via orthology, IEA based on Got2 (Rno)
- alg-1: implicated via orthology, IEA based on AGO1 (Hsa)
- dbl-1 (Protein dbl-1): marker via orthology, IEA based on BMP4 (Hsa), Bmp4 (Rno)
- rha-1: implicated via orthology, IEA based on mle (Dme)
- gst-23: marker via orthology, IEA based on Gstp1 (Rno)
- unc-2: implicated via orthology, IEA based on CACNA1B (Hsa), cac (Dme)
- qui-1: implicated via orthology, IEA based on Apaf1 (Rno)
- irk-2: marker via orthology, IEA based on Kcnj11 (Rno)
- trpp-4: implicated via orthology, IEA based on TRAPPC4 (Hsa)
- hsp-3: marker via orthology, IEA based on Hspa5 (Rno)
- ace-3: implicated via orthology, IEA based on ACHE (Hsa)
- hsp-4 (Endoplasmic reticulum chaperone BiP homolog;Heat shock 70 kDa protein D): marker via orthology, IEA based on Hspa5 (Rno)
- ant-1.1: implicated via orthology, IEA based on sesB (Dme)
- Y58A7A.1: implicated via orthology, IEA based on SLC31A1 (Hsa)
- nud-2: implicated, IMP PMID:16996038
- ZK930.2: implicated via orthology, IEA based on zc4h2 (Dre)
- kcc-2: implicated via orthology, IEA based on Slc12a5 (Mmu), kcc (Dme)
- puf-9: implicated via orthology, IEA based on PUM1 (Hsa)
- apl-1: implicated via orthology, IEA based on APP (Hsa)
- rgs-11: marker via orthology, IEA based on Rgs4 (Rno), Rgs8 (Rno) | implicated via orthology, IEA based on Rgs4 (Rno)
- unc-43: implicated via orthology, IEA based on Camk2d (Rno)
- rgs-10: implicated via orthology, IEA based on Rgs4 (Rno) | marker via orthology, IEA based on Rgs4 (Rno), Rgs8 (Rno)
- spe-5: implicated via orthology, IEA based on Atp6v1b2 (Mmu), Vha55 (Dme)
- sbp-1: marker via orthology, IEA based on Srebf2 (Rno)
- cat-2: marker via orthology, IEA based on Th (Rno)
- pigm-1: implicated via orthology, IEA based on PIGM (Hsa)
- unc-64: implicated via orthology, IEA based on stx1b (Dre)
- pde-4: marker via orthology, IEA based on Pde4a (Rno)
- pgp-3: implicated via orthology, IEA based on ABCB1 (Hsa), Abcb1b (Rno)
- elp-1 (Echinoderm microtubule-associated protein-like elp-1;HELP domain-containing protein): implicated via orthology, IEA based on Eml1 (Rno)
- slo-2: implicated via orthology, IEA based on SLO2 (Dme)
- unc-13: implicated via orthology, IEA based on unc-13 (Dme)
- vha-5: implicated via orthology, IEA based on ATP6V0A1 (Hsa)
- cyd-1: marker via orthology, IEA based on Ccnd1 (Rno)
- nmr-2: marker via orthology, IEA based on Grin2b (Rno) | implicated via orthology, IEA based on Nmdar2 (Dme)
- act-2 (Actin-2): marker via orthology, IEA based on Actb (Rno)
- rab-3: implicated, IMP (y251) PMID:19797046
- hlb-1 (Liprin-beta homolog): implicated via orthology, IEA based on PPFIBP1 (Hsa)
- csp-3 (Non-catalytic caspase homolog csp-3): implicated via orthology, IEA based on Casp8 (Rno)
- dop-2: implicated via orthology, IEA based on DRD2 (Hsa)
- npr-11 (Putative neuropeptide Y receptor 11): marker via orthology, IEA based on Npy1r (Rno)
- kvs-4: implicated via orthology, IEA based on KCNB1 (Hsa)
- F18A11.3: implicated via orthology, IEA based on C18orf32 (Hsa)
- ckb-4: implicated via orthology, IEA based on CKI1 (Sce)
- clec-86: marker via orthology, IEA based on Reg3b (Rno)
- mls-1: implicated via orthology, IEA based on TBX1 (Hsa)
- ckc-1: implicated via orthology, IEA based on eas (Dme)
- B0285.6 (putative transporter B0285.6): implicated via orthology, IEA based on Indy (Dme)
- sel-2: implicated via orthology, IEA based on NBEA (Hsa)
- gta-1: implicated via orthology, IEA based on Abat (Rno)
- ace-4: implicated via orthology, IEA based on ACHE (Hsa)
- snt-3: marker via orthology, IEA based on Syt1 (Rno)
- unc-103: implicated via orthology, IEA based on sei (Dme)
- nsf-1 (Vesicle-fusing ATPase): implicated via orthology, IEA based on comt (Dme)
- cyb-2.1: marker via orthology, IEA based on Ccnb1 (Rno)
- wve-1: implicated via orthology, IEA based on WASF1 (Hsa)
- F56A4.4: marker via orthology, IEA based on Gstp1 (Rno)
- clh-5: implicated via orthology, IEA based on CLCN3 (Hsa)
- polg-1: implicated via orthology, IEA based on POLG (Hsa)
- vha-2: implicated via orthology, IEA based on VMA3 (Sce)
- chd-1: implicated via orthology, IEA based on chd2 (Dre)
- cka-2: implicated via orthology, IEA based on CHKA (Hsa), CKI1 (Sce)
- let-23: marker via orthology, IEA based on Erbb4 (Rno)
- npr-8: implicated via orthology, IEA based on NPY5R (Hsa), Npy5r (Rno)
- enol-1: marker via orthology, IEA based on Eno2 (Rno)
- ckb-3: implicated via orthology, IEA based on CKI1 (Sce)
- cest-2.3: implicated via orthology, IEA based on ACHE (Hsa)
- pgp-6: implicated via orthology, IEA based on ABCB1 (Hsa), Abcb1b (Rno)
- exoc-7: implicated via orthology, IEA based on EXOC7 (Hsa)
- unc-32: implicated via orthology, IEA based on ATP6V0A1 (Hsa)
- grdn-1: implicated via orthology, IEA based on CCDC88A (Hsa)
- nkb-3: implicated via orthology, IEA based on nrv2 (Dme)
- unc-36: implicated via orthology, IEA based on Cacna2d2 (Mmu)
- egrh-2 (C2H2-type domain-containing protein): marker via orthology, IEA based on Egr1 (Rno)
- spr-4: implicated, IMP (by105) PMID:32844155
- snt-5: marker via orthology, IEA based on Syt10 (Rno)
- lad-2: implicated via orthology, IEA based on Nrg (Dme)
- lrp-2: implicated via orthology, IEA based on LRP1 (Dme)
- twk-48: implicated via orthology, IEA based on sand (Dme)
- ZC8.6 (Phosphatidylinositol 4-kinase type 2): implicated via orthology, IEA based on PI4K2A (Hsa)
- ace-1: implicated via orthology, IEA based on ACHE (Hsa), BCHE (Hsa)
- nsy-1: marker via orthology, IEA based on Map3k5 (Rno)
- snn-1 (ATP-grasp domain-containing protein): implicated via orthology, IEA based on Syn2 (Mmu)
- lin-49: marker via orthology, IEA based on Brd1 (Rno)
- let-363: implicated via orthology, IEA based on MTOR (Hsa)
- vps-50: implicated via orthology, IEA based on VPS50 (Hsa)
- dhs-8: implicated via orthology, IEA based on Wwox (Rno)
- got-2.2: marker via orthology, IEA based on Got2 (Rno)
- unc-73: implicated, IMP (e936) PMID:19797046; IMP (rh40) PMID:19797046
- ina-1: implicated, IMP (gm144) PMID:19797046; IMP (gm39) PMID:19797046
- cyn-2: implicated via orthology, IEA based on Ppia (Rno)
- unc-18: implicated via orthology, IEA based on stxbp1b (Dre)
- ced-9: marker via orthology, IEA based on Bcl2l2 (Rno)
- sax-7: implicated via orthology, IEA based on Nrg (Dme)
- cyb-2.2: marker via orthology, IEA based on Ccnb1 (Rno)
- fln-1 (Calponin-homology (CH) domain-containing protein;FiLamiN (actin binding protein) homolog): marker via orthology, IEA based on FLNA (Hsa)
- hda-1: marker via orthology, IEA based on Hdac2 (Rno)
- gpd-4: marker via orthology, IEA based on Gapdh (Rno)
- mig-15: implicated, IMP (rh326) PMID:19797046; IMP (rh80) PMID:19797046; IMP (rh148) PMID:19797046
- C56A3.8: implicated via orthology, IEA based on PI4K2A (Hsa)
- dhs-7: implicated via orthology, IEA based on Wwox (Rno)
- tkr-1: marker via orthology, IEA based on Tacr3 (Rno)
- ant-1.4: implicated via orthology, IEA based on sesB (Dme)
- pgp-2 (ABC-type xenobiotic transporter): implicated via orthology, IEA based on ABCB1 (Hsa), Abcb1b (Rno)
- gdh-1: marker via orthology, IEA based on Glud1 (Rno)
- isp-1: marker via orthology, IEA based on Uqcrfs1 (Rno)
- ckb-1 (Choline kinase B1): implicated via orthology, IEA based on CKI1 (Sce)
- gln-1: implicated via orthology, IEA based on Glul (Rno)
- mtm-5: implicated via orthology, IEA based on Sbf (Dme)
- top-1: implicated via orthology, IEA based on Top1 (Dme)
- exoc-8: implicated via orthology, IEA based on EXOC8 (Hsa)
- R07E3.4: implicated via orthology, IEA based on sesB (Dme)
- dys-1: marker via orthology, IEA based on Dmd (Rno)
- ckb-2 (Choline kinase B2): implicated via orthology, IEA based on CKI1 (Sce)
- ric-4: implicated via orthology, IEA based on Snap25 (Dme)
- piga-1: implicated via orthology, IEA based on PIGA (Hsa)
- nfm-1: marker via orthology, IEA based on Nf2 (Rno)
- glr-2: implicated via orthology, IEA based on GRIA1 (Hsa) | marker via orthology, IEA based on Gria1 (Rno)
- cka-1: implicated via orthology, IEA based on CKI1 (Sce)
- pgp-8: implicated via orthology, IEA based on ABCB1 (Hsa), Abcb1b (Rno)
- prkl-1: marker via orthology, IEA based on Prickle1 (Rno) | implicated via orthology, IEA based on pk (Dme)
- cyn-7: implicated via orthology, IEA based on Ppia (Rno)
- cps-6: marker via orthology, IEA based on Endog (Rno)
- ced-3 (Cell death protein 3 subunit p17): implicated via orthology, IEA based on Casp8 (Rno)
- unc-25: implicated via orthology, IEA based on Gad2 (Mmu), gad1b (Dre) | implicated, IMP (e156) PMID:19797046 | marker via orthology, IEA based on Gad1 (Rno), Gad2 (Rno)
- clp-7: marker via orthology, IEA based on Capn1 (Rno)
- cyn-1: implicated via orthology, IEA based on Ppia (Rno)
- nkcc-1: implicated via orthology, IEA based on Ncc69 (Dme), Slc12a2 (Rno)
- egl-27: implicated via orthology, IEA based on ATN1 (Hsa)
- gab-1: implicated via orthology, IEA based on gabrb3 (Dre)
- glt-4: implicated via orthology, IEA based on Eaat1 (Dme)
- klp-19: implicated via orthology, IEA based on Klp3A (Dme)
- nkb-2: implicated via orthology, IEA based on nrv2 (Dme)
- vdac-1: implicated via orthology, IEA based on Vdac1 (Rno), Vdac2 (Rno)
- tbc-7: implicated via orthology, IEA based on TBC1D24 (Hsa)
- ret-1: marker via orthology, IEA based on Rtn4 (Rno)
- irk-3: marker via orthology, IEA based on Kcnj11 (Rno)
- mrps-12: implicated via orthology, IEA based on tko (Dme)
- ptl-1: implicated via orthology, IEA based on Mapt (Rno)
- scm-1: implicated via orthology, IEA based on Scamp5 (Mmu)
- exo-3: marker via orthology, IEA based on Apex1 (Rno)
- cpsf-3: implicated via orthology, IEA based on CPSF3 (Hsa)
- maph-1.1 (Microtubule-associated protein homolog maph-1.1): marker via orthology, IEA based on Map1b (Rno)
- snt-4: marker via orthology, IEA based on Syt4 (Rno)
- qars-1 (glutamine--tRNA ligase;putative glutamine--tRNA ligase): implicated via orthology, IEA based on QARS1 (Hsa)
- Y45G12C.3 (GST N-terminal domain-containing protein): marker via orthology, IEA based on Gstp1 (Rno)
- agef-1: implicated via orthology, IEA based on ARFGEF1 (Hsa)
- strd-1: implicated via orthology, IEA based on strada (Dre)
- got-1.2 (Aspartate aminotransferase, cytoplasmic): marker via orthology, IEA based on Got1 (Rno)
- nac-3: implicated via orthology, IEA based on Indy (Dme)
- dop-3: implicated via orthology, IEA based on DRD2 (Hsa)
- kvs-5: implicated via orthology, IEA based on KCNB1 (Hsa)
- F32A5.8: implicated via orthology, IEA based on Wwox (Rno)
- clp-4: marker via orthology, IEA based on Capn1 (Rno)
- mif-1: implicated via orthology, IEA based on Mif (Rno)
- F27C1.2: implicated via orthology, IEA based on SLC31A1 (Hsa)
- mdt-11: implicated via orthology, IEA based on MED11 (Hsa)
- Y43F8C.7: implicated via orthology, IEA based on EMC10 (Hsa)
- tkr-2: marker via orthology, IEA based on Tacr3 (Rno)
- ced-10: implicated, IMP (n3246) PMID:19797046
- pgp-14 (P-glycoprotein 14): implicated via orthology, IEA based on ABCB1 (Hsa), Abcb1b (Rno)
- K10H10.6: implicated via orthology, IEA based on Wwox (Rno)
- nkb-1: implicated via orthology, IEA based on nrv2 (Dme)
- Y106G6E.4: implicated via orthology, IEA based on MTHFS (Hsa)
- unc-49: implicated, IMP (e407) PMID:32797628; IMP (ulv30) PMID:38813985; IMP PMID:38813985
- npr-12: marker via orthology, IEA based on Npy1r (Rno)
- gpd-3: marker via orthology, IEA based on Gapdh (Rno)
- lip-1 (Dual specificity protein phosphatase lip-1): marker via orthology, IEA based on Dusp6 (Rno)
- snt-2: marker via orthology, IEA based on Syt1 (Rno)
- rgs-7: implicated via orthology, IEA based on Rgs4 (Rno) | marker via orthology, IEA based on Rgs4 (Rno), Rgs8 (Rno)
- nud-1: implicated, IMP PMID:16996038
- pgp-7: implicated via orthology, IEA based on ABCB1 (Hsa), Abcb1b (Rno)
- act-1: marker via orthology, IEA based on Actb (Rno)
- pmlr-1: implicated via orthology, IEA based on SNIP1 (Hsa)
- F57B9.1: implicated via orthology, IEA based on pnpo (Dre)
- gln-2: implicated via orthology, IEA based on Glul (Rno)
- eef-1A.1: implicated via orthology, IEA based on TEF2 (Sce), eef1a2 (Dre)
- ccdc-55: implicated via orthology, IEA based on NSRP1 (Hsa)

Identifier: DOID:1826
Synonyms: aura; auras; awakening epilepsy; convulsions; cryptogenic epilepsies; cryptogenic epilepsy
Parent terms: is a brain disease
Child terms with annotated genes: electroclinical syndrome (206); Baraitser-Winter syndrome (4); Pitt-Hopkins syndrome (3); MEHMO syndrome (1); syndromic X-linked intellectual disability Hedera type (2); Christianson syndrome (1); autosomal dominant intellectual developmental disorder 60 with seizures (1); neurodevelopmental disorder with hypotonia, stereotypic hand movements, and impaired language (1); stress-induced childhood-onset neurodegeneration with variable ataxia and seizures (2); neurodevelopmental disorder with language delay and seizures (1); polyhydramnios, megalencephaly, and symptomatic epilepsy (1); neurodevelopmental disorder with hypotonia and speech delay (2); neurodevelopmental disorder with hypotonia, language delay, and skeletal defects with or without seizures (1); Halperin-Birk syndrome (1); neurodevelopmental disorder with seizures and gingival overgrowth (1); cerebellar atrophy, developmental delay, and seizures (1); cerebellar atrophy with seizures and variable developmental delay (1); neurodevelopmental disorder with ataxia and brain abnormalities (1); microcephaly, epilepsy, and diabetes syndrome (2); autosomal recessive spinocerebellar ataxia 12 (6); developmental delay and seizures with or without movement abnormalities (1); microcephaly, growth deficiency, seizures, and brain malformations (1); neurodevelopmental disorder with regression, abnormal movements, loss of speech, and seizures (1); pyridoxamine 5'-phosphate oxidase deficiency (1); Kohlschutter-Tonz syndrome (18); visual epilepsy (31); status epilepticus (107); generalized epilepsy (37); focal epilepsy (91); Drug Resistant Epilepsy (11); Myoclonic Epilepsies (57); Glycosylphosphatidylinositol Deficiency (10); Febrile Seizures (11); early-onset epilepsy (5); Epilepsy, X-linked, with or without impaired intellectual development and dysmorphic features (1)
